protein insertion into mitochondrial outer membrane
Macaca mulatta, Gene Ontology annotations

The process comprising the insertion of proteins from outside the organelle into the mitochondrial outer membrane, mediated by large outer membrane translocase complexes.

Identifier: GO:0045040
Synonyms: mitochondrial outer membrane protein import; protein import into mitochondrial outer membrane; protein transport into mitochondrial outer membrane
Parent terms: is a outer mitochondrial membrane organization; is a protein insertion into mitochondrial membrane
Child terms with annotated genes: alpha helical protein insertion into mitochondrial outer membrane (3)
Aspect: biological process
Evidence codes: IBA biological aspect of ancestor; IEA electronic annotation

Genes annotated directly (2):
- MTCH1 (mitochondrial carrier 1): involved in, IBA; IEA
- MTCH2 (mitochondrial carrier 2): involved in, IBA; IEA

Genes annotated directly: involved in, IBA (5):
- SAMM50 (SAMM50 sorting and assembly machinery component)
- MTX3 (metaxin 3)
- LOC717595 (metaxin-1)
- A0A5F8A0I8
- MTX2 (metaxin 2)

Further genes annotated to more specific terms (1):
- TOMM70 (translocase of outer mitochondrial membrane 70)
